# bacterial-type RNA polymerase core enzyme binding

Organism: Escherichia coli K-12
Source: Gene Ontology annotations
Aspect: molecular function
Evidence codes: IBA biological aspect of ancestor; IDA direct assay; IMP mutant phenotype

Binding to a bacterial-type RNA polymerase core enzyme, typically consisting of two alpha, one beta, one beta prime, and one omega subunit.

Genes annotated directly (8):
- fecI (RNA polymerase sigma factor FecI): enables, IDA PMID:10982868; IDA PMID:8596456
- nusA (transcription termination/antitermination protein NusA): enables, IDA PMID:9659923
- rapA (RNA polymerase-binding ATPase and RNAP recycling factor): enables, IDA PMID:9614128
- rfaH (transcription antiterminator RfaH): enables, IDA PMID:12007406
- rpoH (RNA polymerase sigma factor RpoH): enables, IDA PMID:6380765
- rpoS (RNA polymerase sigma factor RpoS): enables, IDA PMID:8218173
- rpoZ (RNA polymerase subunit omega): enables, IMP PMID:21810966; IBA
- rsd (regulator of sigma D): enables, IDA PMID:14962387

Identifier: GO:0001000
Synonyms: eubacterial-type RNA polymerase core enzyme binding
Parent terms: is a RNA polymerase core enzyme binding
